1-[4-(4-aminothieno[2,3-d]pyrimidin-5-yl)phenyl]-3-(3-methylphenyl)urea
Homo sapiens, DSigDB

Evidence: kinase inhibitor profiling, Roche panel

Targets (10):
- AURKB (aurora kinase B): Ki 2.51189 nM
- KDR (kinase insert domain receptor): Ki 2.51189 nM
- RET (ret proto-oncogene): Ki 7.94328 nM
- PDGFRA (platelet derived growth factor receptor alpha): Ki 0.0794328 nM
- CSF1R (colony stimulating factor 1 receptor): Ki 1.99526 nM
- PDGFRB (platelet derived growth factor receptor beta): Ki 0.125893 nM
- NTRK3 (neurotrophic receptor tyrosine kinase 3): Ki 10.0 nM
- AXL (AXL receptor tyrosine kinase): Ki 6.30957 nM
- FLT3 (fms related receptor tyrosine kinase 3): Ki 0.794328 nM
- FLT4 (fms related receptor tyrosine kinase 4): Ki 2.51189 nM
